# ACUAAGU

Organism: Arabidopsis thaliana
Source: miEAA, miRBase Seed family mature

microRNAs (1):
- ath-miR1887
